# MP:0004910 decreased seminal vesicle weight

Organism: Mus musculus
Source: Enrichr library MGI Mammalian Phenotype 2017
Set type: genes associated with a phenotype

Genes (22):
Vip, Lhcgr, Bco2, Whrn, Bcl2l2, Mark2, Fkbp4, Ahr, Fshr, Lep, Akap9, Plag1, Slc72a1, Ghr, Nr5a2, Prl, Ar, Bglap, Gprc6a, Psap, Kiss1r, Stx2
